Phenotype: Paroxysmal involuntary eye movements
Species: Homo sapiens
Database: Human Phenotype Ontology gene annotations
Description: Sudden-onset episode of abnormal, involuntary eye movements.
Identifier: HP:0007704
Synonyms: Abnormal eye movements, paroxysmal
Parent terms: is a Abnormal involuntary eye movements

Genes with this phenotype in their diseases (39):
- ABCA4 (ATP binding cassette subfamily A member 4): Stargardt disease (ORPHA:827, very frequent)
- CNGB3 (cyclic nucleotide gated channel subunit beta 3): Stargardt disease (ORPHA:827, very frequent)
- ELOVL4 (ELOVL fatty acid elongase 4): Stargardt disease (ORPHA:827, very frequent)
- FOXRED1 (FAD dependent oxidoreductase domain containing 1): Isolated complex I deficiency (ORPHA:2609, very frequent)
- MT-ND1 (mitochondrially encoded NADH dehydrogenase 1): Isolated complex I deficiency (ORPHA:2609, very frequent)
- MT-ND2 (mitochondrially encoded NADH dehydrogenase 2): Isolated complex I deficiency (ORPHA:2609, very frequent)
- MT-ND3 (mitochondrially encoded NADH dehydrogenase 3): Isolated complex I deficiency (ORPHA:2609, very frequent)
- NDUFA1 (NADH:ubiquinone oxidoreductase subunit A1): Isolated complex I deficiency (ORPHA:2609, very frequent)
- NDUFA11 (NADH:ubiquinone oxidoreductase subunit A11): Isolated complex I deficiency (ORPHA:2609, very frequent)
- NDUFA6 (NADH:ubiquinone oxidoreductase subunit A6): Isolated complex I deficiency (ORPHA:2609, very frequent)
- NDUFA9 (NADH:ubiquinone oxidoreductase subunit A9): Isolated complex I deficiency (ORPHA:2609, very frequent)
- NDUFAF1 (NADH:ubiquinone oxidoreductase complex assembly factor 1): Isolated complex I deficiency (ORPHA:2609, very frequent)
- NDUFAF2 (NADH:ubiquinone oxidoreductase complex assembly factor 2): Isolated complex I deficiency (ORPHA:2609, very frequent)
- NDUFAF3 (NADH:ubiquinone oxidoreductase complex assembly factor 3): Isolated complex I deficiency (ORPHA:2609, very frequent)
- NDUFAF4 (NADH:ubiquinone oxidoreductase complex assembly factor 4): Isolated complex I deficiency (ORPHA:2609, very frequent)
- NDUFAF5 (NADH:ubiquinone oxidoreductase complex assembly factor 5): Isolated complex I deficiency (ORPHA:2609, very frequent)
- NDUFAF8 (NADH:ubiquinone oxidoreductase complex assembly factor 8): Isolated complex I deficiency (ORPHA:2609, very frequent)
- NDUFB10 (NADH:ubiquinone oxidoreductase subunit B10): Isolated complex I deficiency (ORPHA:2609, very frequent)
- NDUFB11 (NADH:ubiquinone oxidoreductase subunit B11): Isolated complex I deficiency (ORPHA:2609, very frequent)
- NDUFB3 (NADH:ubiquinone oxidoreductase subunit B3): Isolated complex I deficiency (ORPHA:2609, very frequent)
- NDUFB9 (NADH:ubiquinone oxidoreductase subunit B9): Isolated complex I deficiency (ORPHA:2609, very frequent)
- NDUFS1 (NADH:ubiquinone oxidoreductase core subunit S1): Isolated complex I deficiency (ORPHA:2609, very frequent)
- NDUFS2 (NADH:ubiquinone oxidoreductase core subunit S2): Isolated complex I deficiency (ORPHA:2609, very frequent)
- NDUFS3 (NADH:ubiquinone oxidoreductase core subunit S3): Isolated complex I deficiency (ORPHA:2609, very frequent)
- NDUFS4 (NADH:ubiquinone oxidoreductase subunit S4): Isolated complex I deficiency (ORPHA:2609, very frequent)
- NDUFS6 (NADH:ubiquinone oxidoreductase subunit S6): Isolated complex I deficiency (ORPHA:2609, very frequent)
- NDUFS7 (NADH:ubiquinone oxidoreductase core subunit S7): Isolated complex I deficiency (ORPHA:2609, very frequent)
- NDUFS8 (NADH:ubiquinone oxidoreductase core subunit S8): Isolated complex I deficiency (ORPHA:2609, very frequent)
- NDUFV1 (NADH:ubiquinone oxidoreductase core subunit V1): Isolated complex I deficiency (ORPHA:2609, very frequent)
- NDUFV2 (NADH:ubiquinone oxidoreductase core subunit V2): Isolated complex I deficiency (ORPHA:2609, very frequent)
- NKX6-2 (NK6 homeobox 2): NKX6-2-related autosomal recessive hypomyelinating leukodystrophy (ORPHA:527497, frequent)
- NUBPL (NUBP iron-sulfur cluster assembly factor, mitochondrial): Isolated complex I deficiency (ORPHA:2609, very frequent)
- PROM1 (prominin 1): Stargardt disease (ORPHA:827, very frequent)
- PRPH2 (peripherin 2): Stargardt disease (ORPHA:827, very frequent)
- PSAT1 (phosphoserine aminotransferase 1): Phosphoserine aminotransferase deficiency, infantile/juvenile form (ORPHA:284417, occasional)
- SLC2A1 (solute carrier family 2 member 1): encephalopathy due to GLUT1 deficiency (OMIM:606777); Classic glucose transporter type 1 deficiency syndrome (ORPHA:71277, frequent)
- SLC35A2 (solute carrier family 35 member A2): SLC35A2-CDG (ORPHA:356961, occasional)
- TIMMDC1 (translocase of inner mitochondrial membrane domain containing 1): Isolated complex I deficiency (ORPHA:2609, very frequent)
- TMEM126B (transmembrane protein 126B): Isolated complex I deficiency (ORPHA:2609, very frequent)
